microRNA set: RN7SL559P
Species: Homo sapiens
Database: miEAA, NPInter mature

microRNAs (3):
- hsa-miR-490-3p
- hsa-miR-370-3p
- hsa-miR-6893-3p
